Organism: Homo sapiens
Source: Harmonizome dataset GO Biological Process Annotations
Set type: biological process
Association: gene-biological process associations from curated gene annotations
Measurement: association by literature curation

Genes (67):
- TGFB1 (transforming growth factor beta 1)
- ELL3 (elongation factor for RNA polymerase II 3)
- GPR37L1 (G protein-coupled receptor 37 like 1)
- DISC1 (DISC1 scaffold protein)
- NR2E1 (nuclear receptor subfamily 2 group E member 1)
- SOX2 (SRY-box transcription factor 2)
- RSU1 (Ras suppressor protein 1)
- LYN (LYN proto-oncogene, Src family tyrosine kinase)
- NES (nestin)
- SETD1A (SET domain containing 1A, histone lysine methyltransferase)
- HIF1A (hypoxia inducible factor 1 subunit alpha)
- SIRT2 (sirtuin 2)
- NF2 (NF2, moesin-ezrin-radixin like (MERLIN) tumor suppressor)
- SMO (smoothened, frizzled class receptor)
- CDON (cell adhesion associated, oncogene regulated)
- KDM2B (lysine demethylase 2B)
- PTBP2 (polypyrimidine tract binding protein 2)
- SOX10 (SRY-box transcription factor 10)
- CIP2A (cellular inhibitor of PP2A)
- GATA2 (GATA binding protein 2)
- DMRTA2 (DMRT like family A2)
- FOXO3 (forkhead box O3)
- ADCYAP1 (adenylate cyclase activating polypeptide 1)
- SHH (sonic hedgehog signaling molecule)
- VEGFC (vascular endothelial growth factor C)
- PTPRZ1 (protein tyrosine phosphatase receptor type Z1)
- PROX1 (prospero homeobox 1)
- CEND1 (cell cycle exit and neuronal differentiation 1)
- NF1 (neurofibromin 1)
- GLI3 (GLI family zinc finger 3)
- SLC6A4 (solute carrier family 6 member 4)
- TRIM71 (tripartite motif containing 71)
- SMARCD3 (SWI/SNF related BAF chromatin remodeling complex subunit D3)
- DCT (dopachrome tautomerase)
- KDM1A (lysine demethylase 1A)
- INSM1 (INSM transcriptional repressor 1)
- KCTD11 (potassium channel tetramerization domain containing 11)
- IGF1 (insulin like growth factor 1)
- LIMS1 (LIM zinc finger domain containing 1)
- GAK (cyclin G associated kinase)
- WNT3A (Wnt family member 3A)
- SALL1 (spalt like transcription factor 1)
- DRD2 (dopamine receptor D2)
- OTP (orthopedia homeobox)
- RAPGEF1 (Rap guanine nucleotide exchange factor 1)
- LIMS2 (LIM zinc finger domain containing 2)
- ZNF335 (zinc finger protein 335)
- TP53 (tumor protein p53)
- SIX3 (SIX homeobox 3)
- BDNF (brain derived neurotrophic factor)
- FOXO1 (forkhead box O1)
- CTNNB1 (catenin beta 1)
- ASCL1 (achaete-scute family bHLH transcription factor 1)
- BTG2 (BTG anti-proliferation factor 2)
- ID2 (inhibitor of DNA binding 2)
- EGF (epidermal growth factor)
- ASPM (assembly factor for spindle microtubules)
- CTNNA1 (catenin alpha 1)
- DLL4 (delta like canonical Notch ligand 4)
- VEGFA (vascular endothelial growth factor A)
- PAX6 (paired box 6)
- SHCBP1 (SHC binding and spindle associated 1)
- LRRK2 (leucine rich repeat kinase 2)
- FZD3 (frizzled class receptor 3)
- ILK (integrin linked kinase)
- NOTCH1 (notch receptor 1)
- VAX1 (ventral anterior homeobox 1)

Gene list: regulation of neural precursor cell proliferation
Any process that modulates the frequency, rate or extent of neural precursor cell proliferation. (Gene Ontology, GO_2000177)
Link: http://amigo.geneontology.org/amigo/term/GO:2000177
